Organism: Homo sapiens
Source: ChEA3 tissue library, adipose
Content: genes co-expressed with the factor in samples of this tissue

Co-expressed genes (300):
ZNF333, FMR1, TIAL1, FAM76A, CDKL1, B3GAT2, ZNF652, MIA2, SLC25A48, SLX4IP, CD3G, FGF8, STK31, RNASEH2B, LANCL3, DCLRE1C, ELAVL3, SLC60A2P1, CYCSP35, GBP1P1, PPM1N, RPGRIP1, CTD-2062F14.2, GPATCH2, CELF5,
CACNA1A, KCNJ3, CDC42SE1, C16orf54, SYCP3, DPP6, SHISA2, AC091493.1, ZNF836, ADRB1, CCR4, RP11-43P5.1, BCDIN3D, ZNG1E, LRRC37A, FGF18, PCDHB1, SAMD12, ZNF280B, EFR3B, ZNF66, STAG2, SDC3, PPIL6, RBM41,
SPATA4, CFAP157, CNKSR2, GPR35, MARVELD2, MYO3B, RSRC1, GPR85, TTC39C, RP4-569D19.5, ZNF527, SLC30A7, CD47, TRIM72, UBTFL9, SLC26A4, MS4A10, BTBD9, RAD51C, PGBD4, HDAC9, ZBTB20, SPATA17, HNF1B, PPIAL4G,
EMX2, ZNF546, GJD2, RPS3AP46, MS4A2, MIR1915HG, PAK3, KCNMB4, MYO15A, RP11-628J14.1, ZNF284, INTS6, ACVR2B, CPNE5, HMGN1P14, STRIP2, VRK3, RP11-38O23.4, PCNX2, MMACHC, CELF4, ZNF70, RPS2P45, RP11-354K4.1, RP11-473P24.2,
SENP2, ZNF100, MARVELD3, ZNF578, SHOX, MPZL3, RP11-93O17.2, SRSF6, WNT3, MYOG, PARD6B, PCDHB9, SCYL3, ALG14, DPF3, KIAA1210, HACE1, NMD3, RIPPLY3, SULT1A1, PRRT2, PCDH17, PIGX, RP11-334E6.2, STX3,
FAM234B, SCUBE1, NHLRC2, SERAC1, TOX4, ERCC4, LLNLF-187D8.1, ICA1L, GRM3, SYT12, TRIM38, ARHGAP44, BROX, GDPGP1, PCSK6, AFMID, DNMT3A, SHROOM1, KBTBD7, RP11-350G24.2, SLC15A1, ZNF268, KCNMB1, COA6, RAD52,
SLITRK5, MTHFD2P1, RP11-480O10.2, GRIN2A, SUZ12P1, ZNF688, ETFBKMT, CNR2, U2AF1L4, KAT7, KXD1, PRKN, MAFF, PDE11A, ZNF414, DCUN1D3, RP11-113I24.1, CNNM2, TIMM50, METTL2A, CCNI2, PIAS2, ZSWIM1, VDAC1P8, MIXL1,
CDH7, PDGFA, FBXO21, WDR36, MIMS1, NCAM1, MIR9-1HG, DR1, ASB15, TNFSF13B, RIC3, MEMO1, LRRC4C, PITX1, IFT88, RP11-217O12.1, FAM110D, PTGIR, ASAP1, GCM1, ZNF506, FTOP1, AC000367.1, MON1B, NTNG1,
SRGAP2B, SLC41A2, EEF1A1P31, RAB12, UBTFL11, RPL6P2, TNFRSF13C, CCNL2P1, KLLN, ABC7-42418200C9.1, RP4-673D20.6, CDIN1, RP5-928E24.4, FOXP2, RP11-47F1.1, SFI1, RP11-72K17.1, AC008686.1, RP11-349G13.3, MKI67P1, SLC35G3, CBX1P2, RP11-375N9.2, RP3-455H14.1, KRTAP5-4,
SEC63P2, SYT14, HTATSF1P1, CH507-42P11.1, PRAMEF17, STK33P1, DNAJC19P1, OR4F6, PHF5AP1, PRCP, HMGN1P30, OR7E148P, CNDP1, RP11-356C4.6, RP11-179A10.2, KAT8, CENPUP2, OR7E21P, UBE2V1P9, MTRF1LP2, TRIM59, RP11-603J24.7, TAS2R3, AANAT, RP11-159K7.1,
OR7E55P, TBC1D3JP, YBX2P1, RP11-109N23.5, SLC13A1, PTGES3P3, NRBF2P5, THRAP3P1, RP11-525E9.1, AP000357.4, AC009948.7, GINS4, TBC1D7, RP11-567O18.1, ANKS1B, EPHX4, Z69890.1, TNRC18P3, BRD7P1, CTSLP2, AC005752.10, HSPA1B, MDGA2, RP1-179N16.3, RP3-347M6.2,
TUBBP2, CPEB1, AC140076.1, ABC13-47656900H15.1, RP11-451G4.2, OTUD4P1, SMIM18, CTD-2017C7.3, NEUROD1, RP5-994D16.11, ADH6, NIFKP4, RBMXP4, NLGN3, IL1RAPL1, RP11-548H18.2, TMEM144, AC073055.2, WI2-89927D4.1, RPL7P10, RP11-694O4.1, C10orf67, CTB-60B18.10, AOC1, RP11-423E7.1

Transcription factor: ADNP (activity dependent neuroprotector homeobox)
